# mannosyl-oligosaccharide 1,2-alpha-mannosidase activity (GO:0004571)

Organism: Homo sapiens
Source: miEAA, GO Annotations indirect mature

microRNAs (173):
hsa-miR-26b-5p, hsa-miR-6807-5p, hsa-miR-548x-5p, hsa-miR-548c-3p, hsa-miR-34c-5p, hsa-miR-125b-5p, hsa-miR-181b-3p, hsa-miR-190a-3p, hsa-miR-6831-5p, hsa-miR-424-3p, hsa-miR-548g-5p, hsa-miR-3688-5p, hsa-miR-891a-3p, hsa-miR-377-5p, hsa-miR-3663-3p, hsa-miR-26a-5p, hsa-let-7e-5p, hsa-miR-146a-5p, hsa-miR-4500, hsa-miR-3916, hsa-miR-6499-3p, hsa-miR-218-5p, hsa-miR-7162-3p, hsa-miR-548av-5p, hsa-miR-6871-5p,
hsa-miR-25-3p, hsa-miR-4660, hsa-miR-216b-3p, hsa-miR-4455, hsa-miR-2052, hsa-miR-616-5p, hsa-miR-4474-3p, hsa-miR-4330, hsa-miR-6851-5p, hsa-miR-5697, hsa-miR-146b-5p, hsa-miR-6815-3p, hsa-miR-548au-3p, hsa-miR-100-5p, hsa-miR-6124, hsa-miR-6715a-3p, hsa-miR-6502-3p, hsa-miR-6885-3p, hsa-miR-4262, hsa-miR-548ad-3p, hsa-miR-93-5p, hsa-miR-32-5p, hsa-miR-155-5p, hsa-miR-181b-2-3p, hsa-miR-19b-1-5p,
hsa-miR-367-3p, hsa-miR-4286, hsa-miR-4662a-3p, hsa-let-7c-5p, hsa-miR-4640-3p, hsa-miR-6769b-5p, hsa-miR-202-3p, hsa-miR-6880-5p, hsa-miR-6867-5p, hsa-miR-335-5p, hsa-miR-7108-5p, hsa-miR-6516-5p, hsa-miR-181c-5p, hsa-miR-1468-3p, hsa-miR-1304-3p, hsa-miR-4662a-5p, hsa-miR-1277-5p, hsa-miR-7153-5p, hsa-miR-548aw, hsa-miR-640, hsa-miR-892b, hsa-miR-1-3p, hsa-miR-6754-3p, hsa-miR-10a-3p, hsa-miR-520f-5p,
hsa-miR-373-5p, hsa-miR-3140-3p, hsa-miR-4430, hsa-miR-19b-2-5p, hsa-miR-505-3p, hsa-miR-665, hsa-miR-549a-3p, hsa-miR-6769a-5p, hsa-miR-455-3p, hsa-miR-92a-3p, hsa-miR-449b-5p, hsa-miR-6832-5p, hsa-miR-6792-5p, hsa-miR-4465, hsa-miR-181b-5p, hsa-miR-6856-5p, hsa-miR-3125, hsa-miR-4282, hsa-miR-8081, hsa-miR-4458, hsa-miR-6782-3p, hsa-miR-30a-5p, hsa-miR-4251, hsa-miR-3927-3p, hsa-miR-181a-5p,
hsa-miR-491-3p, hsa-miR-181d-5p, hsa-miR-7161-5p, hsa-miR-371b-5p, hsa-miR-2054, hsa-miR-6757-3p, hsa-miR-299-5p, hsa-miR-4793-3p, hsa-miR-98-5p, hsa-miR-6840-3p, hsa-miR-6859-5p, hsa-miR-4420, hsa-miR-8087, hsa-miR-3976, hsa-miR-412-3p, hsa-let-7f-5p, hsa-miR-548u, hsa-miR-1301-3p, hsa-miR-5047, hsa-miR-8055, hsa-miR-3668, hsa-miR-363-3p, hsa-miR-4732-5p, hsa-miR-9-5p, hsa-miR-6798-3p,
hsa-miR-3529-5p, hsa-miR-8054, hsa-miR-10b-3p, hsa-miR-379-5p, hsa-miR-541-5p, hsa-miR-34a-5p, hsa-miR-6869-5p, hsa-miR-7847-3p, hsa-let-7i-5p, hsa-miR-4274, hsa-miR-6727-5p, hsa-let-7g-5p, hsa-miR-548f-5p, hsa-miR-6758-5p, hsa-miR-1297, hsa-miR-3646, hsa-miR-548aj-5p, hsa-miR-19a-5p, hsa-miR-1307-5p, hsa-let-7d-5p, hsa-let-7b-5p, hsa-miR-130b-3p, hsa-miR-4261, hsa-miR-496, hsa-miR-1252-3p,
hsa-miR-552-3p, hsa-miR-3652, hsa-miR-4699-3p, hsa-let-7a-5p, hsa-miR-5692a, hsa-miR-142-3p, hsa-miR-204-5p, hsa-miR-581, hsa-miR-3613-3p, hsa-miR-3922-5p, hsa-miR-129-5p, hsa-miR-539-5p, hsa-miR-449a, hsa-miR-888-5p, hsa-miR-4799-5p, hsa-miR-5011-5p, hsa-miR-20a-5p, hsa-miR-6086, hsa-miR-3689d, hsa-miR-548k, hsa-miR-6134, hsa-miR-96-5p, hsa-miR-92b-3p
